GO term: negative regulation of dendritic spine maintenance
Species: Gallus gallus
Database: Gene Ontology annotations
Description: Any process that stops, prevents or reduces the frequency, rate or extent of dendritic spine maintenance.
Identifier: GO:1902951
Synonyms: down regulation of dendritic spine maintenance; down-regulation of dendritic spine maintenance; downregulation of dendritic spine maintenance
Parent terms: is a negative regulation of cell projection organization; is a regulation of dendritic spine maintenance
Regulates: negatively regulates dendritic spine maintenance
Aspect: biological process
Evidence codes: IEA electronic annotation

Genes annotated directly (1):
- FYN (FYN proto-oncogene, Src family tyrosine kinase): involved in, IEA
